Neutrophil, Brain
Mus musculus, CellMarker 2.0

Cell Ontology: CL:0000775
Papers: A single-cell atlas of mouse brain macrophages reveals unique transcriptional identities shaped by ontogeny and tissue environment. Nature neuroscience 2019 (PMID 31061494) | Augmented Brain Infiltration and Activation of Leukocytes After Cerebral Ischemia in Type 2 Diabetic Mice. Frontiers in immunology 2019 (PMID 31681285) | Sustained Increases in Immune Transcripts and Immune Cell Trafficking During the Recovery of Experimental Brain Ischemia. Stroke 2020 (PMID 32640942) | CCR2 deficiency alters activation of microglia subsets in traumatic brain injury. Cell reports 2021 (PMID 34551293) | Benchmarking atlas-level data integration in single-cell genomics. Nature methods 2021 (PMID 34949812)
Tissue: Brain
Condition: normal

Marker genes (7):
- Camp (cathelicidin antimicrobial peptide): experiment (PMID 31061494)
- Cd69 (CD69 antigen): experiment (PMID 31681285)
- Cebpe (CCAAT/enhancer binding protein epsilon): experiment (PMID 34949812)
- Elane (elastase, neutrophil expressed): experiment (PMID 34949812)
- Gfi1 (growth factor independent 1 transcription repressor): experiment (PMID 34949812)
- Lcn2 (lipocalin 2): experiment (PMID 32640942)
- Ly6g (lymphocyte antigen 6 family member G): experiment (PMID 34551293)
